Organism: Homo sapiens
Source: Gene Ontology annotations
Aspect: molecular function
Evidence codes: IBA biological aspect of ancestor; IDA direct assay; IEA electronic annotation; IMP mutant phenotype; ISS sequence or structural similarity; TAS traceable author statement

Genes annotated directly (9):
- EEF1A1 (eukaryotic translation elongation factor 1 alpha 1): enables, IDA (has input SPHK1; has input SPHK2) PMID:18263879
- BCL10 (BCL10 immune signaling adaptor): contributes to, IDA PMID:15125833; IBA
- MALT1 (MALT1 paracaspase): contributes to, IMP PMID:15125833
- TREM2 (triggering receptor expressed on myeloid cells 2): enables, IMP (has input SYK) PMID:31902528
- MOB1B: enables, IDA PMID:15197186
- ATG13 (autophagy related 13): enables, IDA (part of autophagosome assembly; has input ULK1; directly positively regulates protein serine/threonine kinase activity) PMID:19225151
- RGCC (regulator of cell cycle): enables, ISS
- RAB29 (RAB29, member RAS oncogene family): enables, IDA (directly positively regulates protein serine/threonine kinase activity) PMID:29212815
- IL2 (interleukin 2): enables, TAS PMID:8476561

Genes annotated directly: enables, IEA (7):
ACVR2B ITSN1 LAMTOR3 PIK3R1 RANBP2 TAB1 TGFBR2

Further genes annotated to more specific terms (142):
- ABI1 (abl interactor 1)
- ABL1
- ADIPOQ (adiponectin, C1Q and collagen domain containing)
- AFAP1L2 (actin filament associated protein 1 like 2)
- AGAP2 (ArfGAP with GTPase domain, ankyrin repeat and PH domain 2)
- AGRN (agrin)
- AJUBA (ajuba LIM protein)
- ALK
- ALKAL1 (ALK and LTK ligand 1)
- ALKAL2 (ALK and LTK ligand 2)
- ALS2 (alsin Rho guanine nucleotide exchange factor ALS2)
- ANGPT4 (angiopoietin 4)
- AREG (amphiregulin)
- AXIN1 (axin 1)
- BTC (betacellulin)
- CAB39 (calcium binding protein 39)
- CAB39L (calcium binding protein 39 like)
- CALM1 (calmodulin 1)
- CALM2 (calmodulin 2)
- CALM3 (calmodulin 3)
- CCDC88A (coiled-coil and HOOK domain protein 88A)
- CCL5 (C-C motif chemokine ligand 5)
- CCNB1 (cyclin B1)
- CCND1 (cyclin D1)
- CCND2 (cyclin D2)
- CCND3 (cyclin D3)
- CCNK (cyclin K)
- CCNT1 (cyclin T1)
- CCNT2 (cyclin T2)
- CCNY (cyclin Y)
- CCNYL1 (cyclin Y like 1)
- CCNYL1B (cyclin Y like 1B)
- CCNYL2 (cyclin Y like 2 (pseudogene))
- CCNYL3 (cyclin Y like 3 (pseudogene))
- CD24 (CD24 molecule)
- CD40LG (CD40 ligand)
- CDK5R1
- CDK5R2
- CIMAP3 (ciliary microtubule associated protein 3)
- CKS1B
- CKS2
- CNOT12 (CCR4-NOT transcription complex subunit 12)
- DAB2IP (DAB2 interacting protein)
- DAXX (death domain associated protein)
- DAZAP2 (DAZ associated protein 2)
- DBF4
- DBF4B
- DDX3X (DEAD-box helicase 3 X-linked)
- DELE1 (DAP3 binding cell death enhancer 1)
- DGKQ
- DUSP19 (dual specificity phosphatase 19)
- EFNA5 (ephrin A5)
- EGF (epidermal growth factor)
- EGFR (epidermal growth factor receptor)
- EPO (erythropoietin)
- ERBB3
- ERCC6 (ERCC excision repair 6, chromatin remodeling factor)
- EREG (epiregulin)
- ETAA1
- FAM20A (FAM20A golgi associated secretory pathway pseudokinase)
- FERMT2 (FERM domain containing kindlin 2)
- GCN1
- GHR (growth hormone receptor)
- GHRL (ghrelin and obestatin prepropeptide)
- GPRC5A (G protein-coupled receptor class C group 5 member A)
- GPRC5B (G protein-coupled receptor class C group 5 member B)
- GPRC5C (G protein-coupled receptor class C group 5 member C)
- GPRC5D (G protein-coupled receptor class C group 5 member D)
- GREM1 (gremlin 1, DAN family BMP antagonist)
- GRM5 (glutamate metabotropic receptor 5)
- HBEGF (heparin binding EGF like growth factor)
- HMGB1 (high mobility group box 1)
- HTR2A (5-hydroxytryptamine receptor 2A)
- IGF2 (insulin like growth factor 2)
- IL6ST (interleukin 6 cytokine family signal transducer)
- INSR (insulin receptor)
- IQGAP1 (IQ motif containing GTPase activating protein 1)
- IRGM (immunity related GTPase M)
- LTF (lactotransferrin)
- LTK
- MADD
- MAP2K1
- MAP2K2
- MAP3K12
- MAP3K13
- MAP3K20
- MAPK8IP2
- MAPRE3 (microtubule associated protein RP/EB family member 3)
- MARK2
- MLST8 (MTOR associated protein MLST8)
- MNAT1
- MOB1A
- MOB2
- MOB3A
- MOB3B
- MOB3C
- MT3 (metallothionein 3)
- MTCP1 (mature T cell proliferation 1)
- NBN (nibrin)
- NCKAP1L (NCK associated protein 1 like)
- NEK9
- NGF (nerve growth factor)
- NRG1 (neuregulin 1)
- NRG3 (neuregulin 3)
- PAK2
- PARP16 (poly(ADP-ribose) polymerase family member 16)
- PARP6 (poly(ADP-ribose) polymerase family member 6)
- PARP8 (poly(ADP-ribose) polymerase family member 8)
- PDE8A (phosphodiesterase 8A)
- PIK3CA (phosphatidylinositol-4,5-bisphosphate 3-kinase catalytic subunit alpha)
- PIM1
- PRKAG2
- PRKCD
- RAD50 (RAD50 double strand break repair protein)
- RHEB (Ras homolog, mTORC1 binding)
- RHEBL1 (RHEB like 1)
- RICTOR (RPTOR independent companion of MTOR complex 2)
- RPLP1 (ribosomal protein lateral stalk subunit P1)
- RPTOR (regulatory associated protein of MTOR complex 1)
- SAMD15 (sterile alpha motif domain containing 15)
- SAV1 (salvador family WW domain containing protein 1)
- SLC27A1 (solute carrier family 27 member 1)
- SPDYA (speedy/RINGO cell cycle regulator family member A)
- SPRY2 (sprouty RTK signaling antagonist 2)
- SRC
- STAP1 (signal transducing adaptor family member 1)
- STK11
- STK3
- STK4
- STRADA (STE20 related adaptor alpha)
- STRADB (STE20 related adaptor beta)
- TAOK1
- TAOK2
- TCL1A (TCL1 family AKT coactivator A)
- TCL1B (TCL1 family AKT coactivator B)
- TGFB1 (transforming growth factor beta 1)
- TOM1L1 (target of myb1 like 1 membrane trafficking protein)
- TOPBP1 (DNA topoisomerase II binding protein 1)
- TPX2 (TPX2 microtubule nucleation factor)
- VEGFA (vascular endothelial growth factor A)
- WNK1
- WNT11 (Wnt family member 11)

GO term: kinase activator activity
Binds to and increases the activity of a kinase, an enzyme which catalyzes of the transfer of a phosphate group, usually from ATP, to a substrate molecule.
Identifier: GO:0019209
Parent terms: is a enzyme activator activity; is a kinase regulator activity
Child terms with annotated genes: protein kinase activator activity (145)
